GO term: gel phase of interstitial matrix
Species: Sus scrofa
Database: Gene Ontology annotations
Description: Hydrogel filling the interstitial extracellular matrix space. Composed of proteoglycans such as hyaluronan and lectin-binding proteoglycans, SPOCK proteoglycans and small leucin-rich proteoglycan (SLRP).
Identifier: GO:0140150
Parent terms: is a external encapsulating structure; part of interstitial matrix
Aspect: cellular component
Evidence codes: IEA electronic annotation

Genes annotated directly (2):
- CHADL (chondroadherin like): is active in, IEA | located in, IEA
- HAPLN3 (hyaluronan and proteoglycan link protein 3): is active in, IEA | located in, IEA

Genes annotated directly: located in, IEA (11):
- SPOCK2 (SPARC (osteonectin), cwcv and kazal like domains proteoglycan 2)
- SPOCK3 (SPARC (osteonectin), cwcv and kazal like domains proteoglycan 3)
- HAPLN4 (hyaluronan and proteoglycan link protein 4)
- OMD (osteomodulin)
- EPYC (epiphycan)
- TSKU (tsukushi, small leucine rich proteoglycan)
- OGN (osteoglycin)
- SPOCK1 (SPARC (osteonectin), cwcv and kazal like domains proteoglycan 1)
- OPTC (opticin)
- PODN (podocan)
- ECM2 (extracellular matrix protein 2)

Genes annotated directly: is active in, IEA (4):
- IMPG2 (interphotoreceptor matrix proteoglycan 2)
- IMPG1 (interphotoreceptor matrix proteoglycan 1)
- HAPLN1 (hyaluronan and proteoglycan link protein 1)
- HAPLN2 (hyaluronan and proteoglycan link protein 2)
